MMAA
Homo sapiens, Harmonizome dataset Pathway Commons Protein-Protein Interactions

methylmalonic aciduria (cobalamin deficiency) cblA type. The protein encoded by this gene is involved in the translocation of cobalamin into the mitochondrion, where it is used in the final steps of adenosylcobalamin synthesis. Adenosylcobalamin is a coenzyme required for the activity of methylmalonyl-CoA mutase. Defects in this gene are a cause of methylmalonic aciduria. [provided by RefSeq, Jul 2008] (NCBI Entrez Gene Database, 166785)

Link: http://www.ncbi.nlm.nih.gov/gene/166785
Set type: interacting protein
Association: protein-protein associations from low-throughput or high-throughput protein-protein interaction data
Measurement: association by data aggregation

Genes (3):
MMAB MMUT NRF1
